Organism: Homo sapiens
Source: Probes & Drugs

Targets (20):
- BLA OXA-13: inhibitor; covalent
- BLAC: inhibitor; covalent
- BLAOXA-163: inhibitor; covalent
- BLAOXA-655: inhibitor; covalent
- BLAR1: inhibitor; covalent
- BLAVIM-2: biochemical pActivity 4.92
- DACA: inhibitor; drug target
- DACB: inhibitor; drug target
- DACB1: inhibitor; covalent
- DACC: inhibitor; drug target
- FTSI: inhibitor; drug target
- MRCA: inhibitor; drug target
- MRCB: inhibitor; drug target
- MRDA: inhibitor; drug target
- OXA-23: inhibitor; covalent
- OXA-48: inhibitor; covalent; biochemical pActivity 6.07
- PBPB: inhibitor; covalent
- PENP: inhibitor; covalent
- PTGS1 (prostaglandin-endoperoxide synthase 1): biochemical pActivity 4.48
- SKA: biochemical pActivity 6.9

Compound: MEROPENEM
